GO term: eukaryotic translation initiation factor 2alpha kinase activity
Species: Mus musculus
Database: Gene Ontology annotations
Description: Catalysis of the reaction: ATP + [eukaryotic translation initiation factor 2 alpha subunit] = ADP + [eukaryotic translation initiation factor 2 alpha subunit] phosphate.
Identifier: GO:0004694
Parent terms: is a protein serine/threonine kinase activity
Aspect: molecular function
Evidence codes: IBA biological aspect of ancestor; IDA direct assay; IEA electronic annotation; IGI genetic interaction; IMP mutant phenotype; ISO sequence orthology; ISS sequence or structural similarity

Genes annotated directly (4):
- Eif2ak1 (eukaryotic translation initiation factor 2 alpha kinase 1): enables, ISS; ISS (part of positive regulation of mitophagy; part of protein localization to mitochondrion); IBA; ISO; 1 more
- Eif2ak2 (eukaryotic translation initiation factor 2-alpha kinase 2): enables, IBA; IEA; ISO
- Eif2ak3 (eukaryotic translation initiation factor 2 alpha kinase 3): enables, IMP (has input Eif2s1; part of PERK-mediated unfolded protein response) PMID:10882126; IGI with Eif2ak3 (part of response to endoplasmic reticulum stress; part of regulation of translational initiation) PMID:14729979; IMP (part of response to endoplasmic reticulum stress) PMID:14729979; IDA (has input Eif2s1; part of PERK-mediated unfolded protein response) PMID:16418533; 7 more
- Eif2ak4 (eukaryotic translation initiation factor 2 alpha kinase 4): enables, IDA PMID:10504407; IDA PMID:10655230; IDA PMID:12176355; IGI with Eif2ak3 (part of response to endoplasmic reticulum stress; part of cellular response to amino acid starvation) PMID:14729979; 7 more
